Organism: Drosophila melanogaster
Source: FlyBase gene groups

Nucleosome remodeling factor (NURF) (4):
Caf1-55, E(bx), Iswi, Nurf-38

Compass-type complexes (COMP-C) (16):
- ash2 (absent, small, or homeotic discs 2)
- Cfp1 (CXXC finger protein 1)
- Dpy-30L1 (Dpy-30-like 1)
- Hcf (Host cell factor)
- Lpt (Lost PHDs of trr)
- Mnn1 (Menin 1)
- Ncoa6 (Nuclear receptor coactivator 6)
- Pa1 (PTIP associated 1)
- Ptip (PAX transcription activation domain interacting protein)
- Rbbp5 (Retinoblastoma binding protein 5)
- Set1 (SET domain containing 1)
- trr (trithorax-related)
- trx (trithorax)
- Utx (Utx histone demethylase)
- Wdr82 (WD repeat domain 82)
- wds (will die slowly)

Brahma complexes (BRM) (15):
- Act42A (Actin 42A)
- Act5C (Actin 5C)
- Bap111 (Brahma associated protein 111kD)
- Bap170 (Brahma associated protein 170kD)
- Bap55 (Brahma associated protein 55kD)
- Bap60 (Brahma associated protein 60kD)
- Bicra (BRD4 interacting chromatin remodeling complex associated protein)
- Brd7-9 (Bromodomain containing 7/9)
- brm (brahma)
- d4 (d4)
- e(y)3 (enhancer of yellow 3)
- mor (moira)
- osa (osa)
- polybromo (polybromo)
- Snr1 (Snf5-related 1)

Nucleosome remodeling deacetylase complex (NURD) (8):
CDK2AP1, MTA1-like, Caf1-55, MEP-1, Mi-2, simj, HDAC1, MBD-like

Trithorax acetylation complex 1 (TAC1) (3):
Sbf nej trx

Gene group: Trithorax group complexes (TRXG-C)
Identifier: FBgg0000303
Child terms with annotated genes: Nucleosome remodeling factor (NURF) (4); Compass-type complexes (COMP-C) (16); Brahma complexes (BRM) (15); Nucleosome remodeling deacetylase complex (NURD) (8); Trithorax acetylation complex 1 (TAC1) (3)
